Organism: Homo sapiens
Source: HGNC gene groups

DNA transposon (52):
HARBI1, TIGD6, ZBED2, THAP7, ZBED1, GVQW3, NAIF1, PGBD3, ZBED6, CENPB, CENPBD1P, THAP1, RAG1, ZBED8, TIGD2, ZBED3, POGZ, PGBD5, TIGD3, ZBED5, THAP11, THAP9, THAP8, THAP12, TIGD1,
TIGD4, ZBED4, THAP2, ZMYM6, GTF2IRD2B, THAP5, JRK, PGBD4, TIGD5, THAP10, FLYWCH1, RAG2, LCOR, FLYWCH2, TIGD7, SETMAR, LCORL, POGK, ZBED11, PGBD1, THAP4, GTF2IRD2, PGBD2, JRKL, THAP6,
SCAND3, THAP3

Retrotransposon (109):
ARC, ASPRV1, ERV3-1, ERVFC1-1, ERVFRD-1, ERVH-10, ERVH-8, ERVH-9, ERVH48-1, ERVK-19, ERVK-21, ERVK-32, ERVK-6, ERVK-8, ERVMER34-1, ERVPABLB-1, ERVS71-1, ERVV-1, ERVV-2, ERVW-1, GIN1, KRABD2, L1TD1, LDOC1, MOAP1,
MZF1, NYNRIN, PEG10, PEG3, PNMA1, PNMA2, PNMA3, PNMA5, PNMA6A, PNMA6B, PNMA6E, PNMA6F, PNMA8A, PNMA8B, PNMA8C, RTL1, RTL10, RTL3, RTL4, RTL5, RTL6, RTL8A, RTL8B, RTL8C, RTL9,
SCAND1, SCAND3, ZBTB11, ZCCHC12, ZCCHC18, ZFP69, ZFP69B, ZKSCAN1, ZKSCAN2, ZKSCAN3, ZKSCAN4, ZKSCAN5, ZKSCAN7, ZKSCAN8, ZNF165, ZNF174, ZNF18, ZNF197, ZNF202, ZNF213, ZNF215, ZNF232, ZNF24, ZNF263, ZNF274,
ZNF287, ZNF394, ZNF396, ZNF397, ZNF444, ZNF445, ZNF446, ZNF449, ZNF483, ZNF496, ZNF500, ZNF75D, ZSCAN1, ZSCAN10, ZSCAN12, ZSCAN16, ZSCAN18, ZSCAN2, ZSCAN20, ZSCAN21, ZSCAN22, ZSCAN23, ZSCAN25, ZSCAN26, ZSCAN29,
ZSCAN30, ZSCAN31, ZSCAN32, ZSCAN4, ZSCAN5A, ZSCAN5B, ZSCAN5C, ZSCAN5DP, ZSCAN9

Gene group: Transposable element derived genes
Transposable elements (TEs) can give rise to new functional host genes, a process known as molecular domestication. In the human genome, more than hundred protein-coding genes are thought to be derived from TEs, representing about 0.5% of the complete set of human protein-coding genes. References: PMID:22928150, PMID:26899828, PMID:33407840.
Identifier: HGNC group 1416
Child terms with annotated genes: DNA transposon derived genes (52); Retrotransposon derived genes (109)
